# TBP (TATA-box binding protein)

Organism: Homo sapiens
Source: ChEA3, GTEx co-expression library
Content: the 300 genes whose expression follows the factor's most closely across GTEx samples

Co-expressed genes (300):
SENP1, ATRIP, WDR53, RPP38, KATNA1, BRAP, USP42, TRIP12, MED26, DBF4, NUP155, LRR1, SUV39H2, NUP214, NUP98, COIL, MRGBP, LYAR, POLR2D, CNOT10, SFMBT1, CEP76, ZNF646, PSMG1, YBX1,
HOMEZ, PPM1G, TSSK4, KIAA0586, CUL3, CPSF3, DDX20, ZNF473, RNFT1, RAE1, GMPS, TMPO-AS1, ZNF574, ZNF829, RNF32, EDRF1, KDM1A, SYCE2, KDM4D, TPR, DRG1, TAF5, IPO4, DCAF1, INCA1,
IPO5, SWT1, CNTD1, TEX30, BOLL, TUBG1, CNTRL, TBL2, SLC6A16, RAD17, EID3, ZFAND4, KIF24, NUP188, ST7L, SBNO1, NUP88, AURKC, VCF1, IHO1, CENPU, ZC3H14, ZFP91, PKDREJ, AGBL3,
SLC9B1, DOT1L, CUL1, DNAH8, TLK2, PSMA8, CCT6B, LRRIQ3, HSF5, KIF2C, PABPC3, TPP2, SAP130, NDUFV2-AS1, SPDYA, ZPBP2, LCA5L, SAYSD1, C16orf95, KRABD1, AGBL5, FAM186B, C1orf56, CDKN3, TEX56P,
RNF138, TKTL2, TMEM225B, STAG3, ACR, HDGFL1, KIF27, ZWILCH, MORC2-AS1, RBMXL2, ATP8B5P, AUNIP, SPATA22, C2orf42, CCT2, MSL3B, NUP210L, SPESP1, BAG6, HSF2BP, NEK2, MEIOC, ZPBP, DDX39A, ADNP-AS1,
CCDC87, CATSPERE, GTSF1, C22orf23, ADAM30, TESMIN, CCDC62, REXO5, LDHC, PPP3R2, TMPRSS12, ADAM2, RNF139, CCDC42, HYLS1, ZSCAN29, RUVBL2, FANCM, ACRBP, SHCBP1L, ADAM32, PHF7, PRPS1L1, ANKMY1, TERB2,
CCDC158, PFN4, GEMIN4, FBXO25, WDR87, ADAM18, C9orf43, GLB1L, XRCC6, UBE2L5, YBX2, MAEL, LINC01206, IL13, DMRTB1, CMTM2, CNOT1, LRWD1, KIF4B, SPMIP4, DNAAF8, THUMPD3, ISG20L2, SLCO6A1, BRDT,
LINC00837, SPATA16, DDX4, TPTE2, DHX57, RPL10L, LINC02901, GKAP1, SPINK2, FKBP6, CCDC150, IQUB, RPL39L, KRT18P55, MYADML, FBXO43, MEPCE, TPD52L3, POM121L2, ROPN1, GLE1, PAPOLB, RNF113B, C1orf94, CCDC7,
ATP1A4, ODF2, PAOX, NKAPL, MROH2B, PCM1, EFCAB5, RNF126P1, ZNHIT2, MAP3K14-AS1, NAA11, RPGRIP1, TRIM28, LEF1-AS1, CCDC110, GIGYF2, PPP1R2B, SRRM2-AS1, RSPH6A, FBRS, CATSPERT, AKR1E2, PKMYT1, MCHR2-AS1, VRK3,
PDHA2, PIAS2, TUBA3C, RBM44, ZNF628, DYNLT2, ANKLE2, TERB1, C11orf65, CATSPERG, GK2, TEX14, SMG7-AS1, SYNGR4, SPATA4, HORMAD2, SOX30, TULP2, ANKRD7, MEX3C, SEPTIN12, ROPN1L, PRKACG, SLC25A31, WDR62,
DSCR8, PIPSL, PIH1D2, ZNF541, CHCT1, KLHL10, POU5F2, IK, SYCE3, FAM170A, ADAD1, HORMAD1, TCAM1P, UBE2J2, RBM46, SPACA1, RNF17, G2E3, PRMT5-AS1, DYDC1, CCDC83, MTPAP, H3-5, PRR22, KPNA2,
TSACC, SPATA31G1, COX8C, EXD1, ERICH6, RGMB-AS1, LINC00879, MGAT4D, CALR3, DRC5, LEKR1, USP1, ZNF546, BOD1L2, LINC00905, SPAG5, MIR663AHG, KDM5B, C5orf47, FOXN4, CCDC116, CETN1, USP29, C1orf167, SLC25A3P1
